microRNA set: FLYWCH1
Species: Homo sapiens
Database: miEAA, NPInter mature

microRNAs (7):
hsa-miR-96-3p hsa-miR-2110 hsa-miR-513a-3p hsa-miR-1271-5p hsa-miR-761 hsa-miR-214-3p hsa-miR-564
